# inner dynein arm assembly

Organism: Homo sapiens
Source: Harmonizome dataset GO Biological Process Annotations 2025
Set type: biological process
Association: gene-biological process associations from curated gene annotations
Measurement: association by literature curation

The aggregation, arrangement and bonding together of a set of components to form an axonemal dynein inner arm, an inner arm structure present on the outer doublet microtubules of ciliary and flagellar axonemes. (Gene Ontology, GO_0036159)

Genes (15):
CCDC39, CCDC40, CFAP100, CFAP73, DNAAF1, DNAAF11, DNAAF19, DNAAF4, DNAAF5, DNAAF6, DNAH1, DNAH2, DNAH7, DNAI3, ZMYND10

Link: http://amigo.geneontology.org/amigo/term/GO:0036159
